Organism: Homo sapiens
Source: Enrichr library PFOCR Pathways 2023
Set type: genes read from a pathway figure of a published paper
Resource: https://pfocr.wikipathways.org/

Genes (18):
CD14, CD36, IL1A, IL6, IRAK2, IRAK4, MYD88, NLRX1, TAB2, TANK, TBK1, TIRAP, TLR1, TLR2, TLR4, TLR6, TMED7, TRAF3

Gene list: PMC4292165 F1
Study: PMC4292165
